# Enterovirus B genome polyportein

Organism: Homo sapiens
Source: Enrichr library Virus-Host PPI P-HIPSTer 2020
Set type: human proteins that interact, or are predicted to interact, with a virus or viral protein
Resource: http://phipster.org/

Genes (118):
ACTA1, ACTB, APOH, APP, ARHGEF11, ARHGEF4, ATM, ATP1B1, B2M, BAG3, BLK, BRCA1, C1S, C2, C3, C4BPA, C6, CBX5, CD46, CD55, CD8A, CDK2, CFB, CFH, CFHR3,
CFHR4, CFHR5, CMAS, CR2, CSMD1, CSMD2, CSMD3, CSNK2A1, CSNK2A2, CTNNB1, CUL1, CUL3, CUL4B, DAAM1, DIDO1, EGFR, EIF2A, EIF2AK2, ELAVL1, ENAH, EP300, ESR1, EVL, EZR, F13B,
FBLN7, FBXO11, FN1, GABBR1, GRB2, GSK3B, HLA-DMA, ICAM1, ICAM2, ITGA4, ITSN1, KIR3DS1, LILRB1, LILRB2, MASP2, MDM2, MEX3C, NMT1, NOTCH1, NPM1, PFAS, RAD23B, SELE, SELL, SELP,
SEZ6, SEZ6L, SEZ6L2, SFN, SH2B2, SMURF1, SOS2, SQSTM1, SRC, SRMS, SRPK2, SRPX, STAT1, STAT3, SUMO2, SUSD4, SVEP1, TARS1, TERF1, TERF2, TP53, TPO, TRIB3, TRIM28, TUBA1A,
TUBA1B, TUBA1C, TUBA4A, TUBB4B, UBC, UBD, VARS1, VCAM1, VCAN, VHL, VSTM2B, WASF1, YWHAB, YWHAE, YWHAG, YWHAH, YWHAQ, YWHAZ
